Organism: Rattus norvegicus
Source: Gene Ontology annotations
Aspect: molecular function
Evidence codes: IEA electronic annotation; ISO sequence orthology; ISS sequence or structural similarity

Genes annotated directly (1):
- Acot8 (acyl-CoA thioesterase 8): enables, IEA; ISS; ISO

GO term: hydroxymethylglutaryl-CoA hydrolase activity
Catalysis of the reaction: (S)-3-hydroxy-3-methylglutaryl-CoA + H2O = 3-hydroxy-3-methylglutarate + CoA + H+.
Identifier: GO:0047994
Parent terms: is a acyl-CoA hydrolase activity
